# response to electrical stimulus

Organism: Sus scrofa
Source: Gene Ontology annotations
Aspect: biological process
Evidence codes: IEA electronic annotation; ISS sequence or structural similarity

Any process that results in a change in state or activity of a cell or an organism (in terms of movement, secretion, enzyme production, gene expression, etc.) as a result of an electrical stimulus.

Genes annotated directly (2):
- PRICKLE1 (prickle planar cell polarity protein 1): involved in, IEA
- RAB3A (RAB3A, member RAS oncogene family): involved in, ISS

Further genes annotated to more specific terms (3):
F1RTW1, MYOG, NEUROD2

Identifier: GO:0051602
Parent terms: is a response to abiotic stimulus
Child terms with annotated genes: response to electrical stimulus involved in regulation of muscle adaptation (1); cellular response to electrical stimulus (2)
